GO term: presynaptic active zone assembly
Species: Drosophila melanogaster
Database: Gene Ontology annotations
Description: The aggregation, arrangement and bonding together of a set of components to form a presynaptic active zone. The presynaptic active zone is a specialized region of the plasma membrane and cell cortex of a presynaptic neuron; encompasses a region of the plasma membrane where synaptic vesicles dock and fuse, and a specialized cortical cytoskeletal matrix.
Identifier: GO:1904071
Synonyms: pre-synaptic active zone assembly; pre-synaptic active zone formation; presynaptic active zone formation
Parent terms: is a cellular component assembly; is a presynaptic active zone organization; part of presynapse assembly
Aspect: biological process
Evidence codes: IMP mutant phenotype; TAS traceable author statement

Genes annotated directly (4):
- brp (bruchpilot): involved in, TAS PMID:39747038
- CG42795 (uncharacterized protein): involved in, IMP PMID:39747038
- Fife (fife): involved in, IMP PMID:27998991
- Rim (Rab3 interacting molecule): involved in, TAS PMID:39747038
